Organism: Homo sapiens
Source: ChEA3 tissue library, brain
Content: genes co-expressed with the factor in samples of this tissue

Co-expressed genes (300):
CDH1, CLDN6, GABRP, DSP, WNT6, KRT8, SPINT1, KRT18, ANO9, CDH3, VGLL1, ITGB6, VTCN1, RHOXF1P1, HAND1, RHOXF1P3, KANK4, ESRP1, GATA3, EPCAM, CLDN7, PRSS8, SLC2A3, RBBP8NL, ADAMTSL4,
KRT19, CTB-60B18.23, TINAGL1, MFSD6L, LYPD6B, PRR15, GDF6, PKP3, KDF1, BNC1, FREM2, AP1M2, MYL7, ANXA3, SP6, ST14, HAPLN1, PKP2, BCAM, IGF2, HSPG2, TPM1, F11R, EPS8L2, SACK1B,
RHOXF1P2, ENPEP, DSG2, CTSV, PRSS22, CDC50B, EDDM3A, COL17A1, DSC2, CGB7, VIT, ITGA9, OVOL1, TBX3, AMOT, CDX2, SLC27A6, RAB25, CGN, CDC42BPG, SEMA3D, NBEAL2, LRATD2, PPL, HPGD,
LAMA5, ARHGEF34P, CPZ, PERP, CRYBG2, MYO1D, BAMBI, AHNAK, ADAMTS18, ZBED2, SLC7A5, SH2D4A, CTAGE8, ARHGEF5, CST6, NLRP7, JUP, TJP3, SLCO2A1, SPINT2, PTPRF, CASR, TNFSF8, IRF6, CTB-60B18.22,
EPAS1, S100A11, FBXL21P, FBN3, PTK7, SACK1H, TP63, WDR86, TEAD3, PAPPA2, CLDN4, GALNT3, KB-1269D1.8, LAD1, STXBP2, LAMB1, FERMT1, CTAGE4, CRISP3, ARSI, ALDH3B2, STK26, MMP9, RP11-761N21.2, ARHGAP28,
LSR, PGLYRP4, ANKRD63, TNFSF15, LRRN4, ERVV-2, HSD3B1, PODXL, MXRA5, KRT18P28, ISYNA1, FLNB, AC069513.1, LCP1, ERRFI1, ACTC1, RBM47, PRSS12, DAG1, LAMC2, RGL3, EPHA1, L1TD1, GRB7, PRAG1,
COL18A1, NTF4, MAN1A1, YAP1, CARD11, KIAA1217, ERP27, ADGRG6, GLB1, FOXE3, TBC1D1, COL12A1, SMTNL2, KRTAP19-1, KRT7, COL5A1, CREB3L2, ELF3, MME, PERM1, MPZL1, POGLUT3, PHLDB2, FRAS1, CRYGN,
EZR, FIGNL2, DENND1C, NPNT, ARHGAP29, SLC38A1, LRP2, KCNK5, LGALS16, NHSL3, TACSTD2, JPH2, AFAP1L2, IQGAP2, CYP2S1, GPR87, FBLN1, C1QTNF6, PPP1R13L, ST3GAL1, IQGAP1, MMP23A, CTNND1, LLGL2, STX3,
PIEZO1, HAND2, TMEM54, RBPMS, ZNF185, KLRC4-KLRK1, PLSCR5, PDGFC, DMKN, NPBWR1, OR7E111P, IGFBP3, GATA6, P2RY6, PLEKHN1, TJP2, PDLIM1, CAPN6, PEAR1, KDM6A, ARID3B, RP11-459D22.1, CXCL14, COL3A1, TRPV6,
ARHGAP8, KLF5, CAPN1, MAB21L4, MYO5B, P2RY2, WNT2, GALNT6, CYBA, TGM2, SUCO, SLC7A2, PRRT4, NECTIN2, CCN4, RBMS1, NDST1, KRT8P45, ABCG2, LAPTM4A, SVIL, B3GNT2, KREMEN2, DACT1, CAPN2,
BSPRY, KCNN4, ARHGEF16, FN1, TDRP, KRT23, HMGA2, TNFRSF19, ENTPD8, CBLC, EFNB2, TPSP2, MYH9, PATJ, ENTPD4, LAMC1, FLRT3, ARHGEF35, LRRN1, SEMA3F, BMF, UTS2R, MYL9, LMNTD2, NECTIN4,
WFDC2, NLRP2, GREP1, CLCN5, CNOT12, FSTL1, MDK, PDE3A, BMP4, TNFRSF21, VAMP8, NRK, UNC5C, SEMA5A, SSC4D, PRKCH, CLDN3, TCIM, NYNRIN, IGSF3, RIPK4, SLC35F2, SLFN13, TFAP2A, RAD23B

Transcription factor: GRHL2 (grainyhead like transcription factor 2)
